Organism: Mus musculus
Source: Gene Ontology annotations
Aspect: molecular function
Evidence codes: IEA electronic annotation

Genes annotated directly (1):
- Nudt1 (nudix hydrolase 1): enables, IEA

GO term: dATP diphosphatase activity
Catalysis of the reaction: dATP + H2O = dAMP + H+ + diphosphate.
Identifier: GO:0008828
Synonyms: 2-hydroxy-(d)ATP pyrophosphatase activity; 2-hydroxy-(deoxy)adenosine-triphosphate pyrophosphatase activity; dATP pyrophosphohydrolase activity
Parent terms: is a nucleoside triphosphate diphosphatase activity
